Organism: Rattus norvegicus
Source: miRDB v6.0
Method: targets predicted by MirTarget, scored from 50 to 100; a score above 80 is most likely real

Predicted targets, score 80 to 90 (46):
C17h7orf25 Tmed5 Nexmif Naa50 Unc79 Luc7l2 Atp1b1 Mitf Jmjd1c Areg Cfl2 Hccs H2az1 Bcl10 Vom2r18 Herpud1 Strn3 Dusp10 Tmem65 Pank3 Fst Atp2c1 Fzd6 Ociad2 Plekha3
Rad21 Khdrbs1 Crebzf Usp25 Cnksr3 Nfe2l2 R3hdm1 Dnaaf10 Syt1 Efr3a Hmcn1 Dio2 Evl Ccndbp1 Tbp Pcdh19 Mon2 Lmo4 Hira Gxylt1 Jpt2

Predicted targets, score 90 to 100 (22):
Tnrc6b, Nxt2, Bdnf, Hmgn1, Map1b, Zmat3, Tsc22d2, Bst1, Lrrtm2, N4bp2l1, Epm2aip1, Tra2b, Myt1, Zbtb1, Cpsf6, Afdn, Dstyk, Ccdc82, Gria2, Zbtb39, Scn2a, Cnksr2

microRNA: rno-miR-216b-3p
